# pseudouridylate synthase activity

Organism: Candida parapsilosis CDC317
Source: Gene Ontology annotations
Aspect: molecular function
Evidence codes: IEA electronic annotation

Catalysis of the reaction: D-ribose 5-phosphate + uracil = H2O + pseudouridine 5'-phosphate.

Genes annotated directly (1):
- CPAR2_807860 (uncharacterized protein): enables, IEA

Identifier: GO:0004730
Synonyms: pseudouridine monophosphate synthase activity; pseudouridine-5'-phosphate glycosidase activity
Parent terms: is a hydro-lyase activity
